Organism: Homo sapiens
Source: ChEA3 tissue library, heart
Content: genes co-expressed with the factor in samples of this tissue

Co-expressed genes (300):
CHI3L1, XPNPEP2, SNED1, SRPX, COL6A3, CHST1, PPL, KCNS2, RP11-301A5.2, PCSK1, C7, APOE, HGF, GAS1, CNR1, TWIST2, NPTX2, CHST2, AC092664.1, OSR2, COL6A1, CLDN23, SBSN, COL6A2, GDF5,
AOX1, STEAP1, NID1, TRPS1, PCDH18, ANGPT2, SVEP1, BNIP3P26, IL1R1, EMILIN1, AHR, ARHGAP6, TNFSF11, TBC1D16, CSF1, LAMA4, OAF, CLEC11A, B3GNT9, H6PD, C2CD4D, GJD3, MAN1A1, SPON2, SMARCD2,
KHDRBS3, THAP12P7, RP11-451H23.1, CPD, RP4-687K1.2, STK17B, FAIM2, CAVIN3, BRINP1, RP11-91P24.3, ZC2HC1B, OR1F12P, FAM20C, IL13RA2, AQP5, LAMC1, SLC41A2, RPL23AP92, GGTLC4P, RP5-862P8.3, COPS8, SLC35E1P1, LRP1, RP11-536P16.2, PCOLCE,
LAMB1, EPHX1, CHI3L2, KIF7, SERPINF1, CT47A11, EPS8, PCED1CP, LKAAEAR1, KLF7P1, EVC, CALHM2, DPYSL2, GGT5, ADRA2A, AC092718.1, PDGFRB, RTEL1P1, SPRY1, AL049758.2, TIMP1, ZC3HAV1L, MXRA8, RPS6KA2, AADAC,
PCDHGA12, AC073621.2, UBA52P6, ACE, SSC5D, PRR7, HSD11B1, CTSL, MAN2B1, SHISA3, RWDD4P1, VWCE, USP17L7, CD248, G6PD, PDGFRA, CA12, LSM1P1, RP11-123C21.1, C3, SNTB2, SERPINA3, PTGER2, SUSD2, LRRC17,
SOX9, HR, SPINK6, OLFML2B, GLIS1, OR7E100P, AKR1C3, PTPRS, S1PR2, IER5L, DPYD, RP11-345J4.6, NATP, ADAMTS2, SNAI2, SPON1, RP11-166O4.4, CCR8, TNFRSF1A, EEF1B2P8, FAM90A15, RP11-113K21.1, MTCO3P15, PPARG, TRIM38,
TGFBR2, OR12D3, CRYBG1, CPSF4L, COL3A1, RPS15AP6, AC006538.4, RBMY2NP, LSP1, NID2, SRPX2, MGP, RP11-81B10.2, PDE7B, DSEL, SYNE3, AC133141.1, MELTF, RP1-27C22.1, HTRA1, RP11-586E1.1, RP11-674I16.1, RP4-641G12.3, SARDH, CUL4B,
CCDC71L, IL6ST, KLHDC8A, CIMAP1A, RP11-94P14.1, LAMB3, CORO2B, TNFRSF21, SOAT1, LDLRAD3, AKR1C1, PRDX2P1, RPL12P31, FBLN2, LOXL1, RP11-235E17.2, GXYLT2, ADCY3, AL356806.3, BCL2L12P1, EHD2, HMCN1, CLMP, RP11-1G11.2, CADM3,
EFCAB14P1, PLSCR2, ACVRL1, HRH1, RP11-114F3.5, EVA1B, RP11-173G21.1, ROR2, RP1-315G1.1, TOX4P1, GLT8D2, DUSP8P2, SLC44A1, ACTL7A, SLC66A1LP, ANKRD22, ISLR, BNIP3L, RP11-1236K1.8, VTI1BP2, BAHCC1, MROH2B, LAMA2, BLOC1S3, RPS3AP24,
RPS12P20, TMEM229A, PC, COL14A1, CTD-2008O4.1, INMT, CFD, ABCC1, AP2A1, LMO3, RP11-19G24.2, PHETA2, LMNA, CTD-2272D18.2, RP11-298A10.1, ATL3, SCARF2, MVP, CTD-2647E9.1, H3-4, RP11-505K9.3, TPT1P10, SNX18, PAPLN, SELENOM,
MEIS3P1, INSYN2B, C1R, ANKRD35, AKNAD1, RP11-689J19.1, RP11-162A12.3, RP11-629O1.4, NHLRC4, COL5A3, NUMBL, AC114812.10, HIGD1C, C6orf120, FOXO3, DYNLT4, DPPA5P4, GARIN6, TPGS1, TGFBR3, RCN3, RBMY2OP, AC005077.8, TMEM121, RPL6P12,
SNX9, VGLL3, SOCS5, RP11-277I20.2, LRRC58, FRMD8, CTD-2320J21.1, THEM5, EFEMP1, DCUN1D3, RP11-107E21.1, IGFBP6, CST3, AHNAK2, TGIF2P1, NPAP1P2, RIN1, C14orf132, GCLM, PROZ, SLC25A36P1, ZMAT3, FABP7P2, DEFB122, GCNT1

Transcription factor: SIX2 (SIX homeobox 2)
